Organism: Homo sapiens
Source: Rat Genome Database disease ontology annotations
Evidence codes: IAGP association of genotype and phenotype; IEP expression pattern

Genes annotated directly (13):
- PTCH1 (patched 1): IAGP from ClinVar PMID:25741868
- RRAS2 (RAS related 2): IAGP from ClinVar PMID:17656362
- RAC1 (Rac family small GTPase 1): IAGP from ClinVar PMID:27993330
- PIK3CB (phosphatidylinositol-4,5-bisphosphate 3-kinase catalytic subunit beta): IAGP from ClinVar PMID:25982275
- CDKN2A (cyclin dependent kinase inhibitor 2A): IAGP PMID:9554401
- CCND2 (cyclin D2): IEP PMID:17167184
- MGP (matrix Gla protein): IEP PMID:1399132
- NRAS (NRAS proto-oncogene, GTPase): IAGP from ClinVar PMID:12727991
- CBL (Cbl proto-oncogene): IAGP from ClinVar PMID:24896186
- PDPN (podoplanin): IEP PMID:16718353
- KRAS (KRas proto-oncogene, GTPase): IAGP from ClinVar PMID:11668624
- KIT (KIT proto-oncogene, receptor tyrosine kinase): IAGP from ClinVar PMID:11208730; IAGP from ClinVar PMID:11984533; IAGP from ClinVar PMID:15790786; 4 more
- BRAF (B-Raf proto-oncogene, serine/threonine kinase): IAGP PMID:19289622

Further genes annotated to more specific terms (29):
- AMHR2 (anti-Mullerian hormone receptor type 2)
- CHEK2 (checkpoint kinase 2)
- ENTPD6 (ectonucleoside triphosphate diphosphohydrolase 6)
- FAS (Fas cell surface death receptor)
- FASLG (Fas ligand)
- FGFR2 (fibroblast growth factor receptor 2)
- FGFR3 (fibroblast growth factor receptor 3)
- FHIT (fragile histidine triad diadenosine triphosphatase)
- HMBS (hydroxymethylbilane synthase)
- HRAS (HRas proto-oncogene, GTPase)
- INHA (inhibin subunit alpha)
- INSR (insulin receptor)
- JUP (junction plakoglobin)
- KCNE1 (potassium voltage-gated channel subfamily E regulatory subunit 1)
- KCNQ1 (potassium voltage-gated channel subfamily Q member 1)
- PCNA (proliferating cell nuclear antigen)
- PDGFRA (platelet derived growth factor receptor alpha)
- PLAAT3 (phospholipase A and acyltransferase 3)
- POU5F1 (POU class 5 homeobox 1)
- PRMT5 (protein arginine methyltransferase 5)
- RB1 (RB transcriptional corepressor 1)
- SET (SET nuclear proto-oncogene)
- SMAD4 (SMAD family member 4)
- ST14 (ST14 transmembrane serine protease matriptase)
- TSPY1 (testis specific protein Y-linked 1)
- TYMP (thymidine phosphorylase)
- VEGFA (vascular endothelial growth factor A)
- XRCC1 (X-ray repair cross complementing 1)
- ZNF354A (zinc finger protein 354A)

Disease: germinoma
A germ cell cancer that lacks histologic differentiation. It usually refers to a tumor in the brain.
Identifier: DOID:3304
Synonyms: germinomas
Parent terms: is a brain cancer; is a germ cell cancer
Child terms with annotated genes: central nervous system germinoma (1); seminoma (29); dysgerminoma (7)
